Gene list: gproteincoupled
Species: Homo sapiens
Database: Harmonizome dataset GeneRIF Biological Term Annotations
Set type: biological term
Association: gene-biological term associations from literature-supported statements describing functions of genes
Measurement: association by literature curation

Genes (73):
TMEM185B, PEBP1, MAPK3, CRHR1, GPR161, MRGPRD, OR51E2, CSNK2B, GRK4, GPR132, GPR18, FFAR1, CXCL12, ADM, TMEM185A, ARRB2, SLC8A1, LGR5, RHOA, FYN, SCTR, SLC18A2, GPSM3, HTR7, INPP5D,
NFKB1, GPR68, GNAQ, RXFP1, HTR2C, MAPK14, TAS1R3, SRC, GPR55, GPRC6A, PDE6G, RGS2, AVPR2, OPRM1, ITGB1, EGFR, CXCR4, AKAP5, LTB4R, NEDD4, ADRB1, GPR65, NTRK1, CALCRL, KCNJ6,
FPR2, KISS1R, TAS2R1, P2RY14, CREB1, WDR36, XCR1, MAPT, TFG, RLN1, CMA1, PTH1R, S1PR1, ADRB2, NPSR1, GRK2, NEDD4L, STAT3, NPY4R, PLCB2, RAP1A, PRKCA, MMP3
